# NCOA1 (nuclear receptor coactivator 1)

Organism: Homo sapiens
Source: RegNetwork

Targets (62):
- HIF1A (hypoxia inducible factor 1 subunit alpha)
- NR1I2 (nuclear receptor subfamily 1 group I member 2)
- TEAD2 (TEA domain transcription factor 2)
- PPARGC1A (PPARG coactivator 1 alpha)
- JUN (Jun proto-oncogene, AP-1 transcription factor subunit)
- AHR (aryl hydrocarbon receptor)
- PPARG (peroxisome proliferator activated receptor gamma)
- RARA (retinoic acid receptor alpha)
- PGR (progesterone receptor)
- ESR1 (estrogen receptor 1)
- YWHAH (tyrosine 3-monooxygenase/tryptophan 5-monooxygenase activation protein eta)
- PSMB9 (proteasome 20S subunit beta 9)
- ESRRG (estrogen related receptor gamma)
- MAPK1 (mitogen-activated protein kinase 1)
- AR (androgen receptor)
- THRA (thyroid hormone receptor alpha)
- NCOA1 (nuclear receptor coactivator 1)
- NKX2-1 (NK2 homeobox 1)
- STAT3 (signal transducer and activator of transcription 3)
- NR4A1 (nuclear receptor subfamily 4 group A member 1)
- SUMO1 (small ubiquitin like modifier 1)
- TRIP4 (thyroid hormone receptor interactor 4)
- HNF4A (hepatocyte nuclear factor 4 alpha)
- THRB (thyroid hormone receptor beta)
- NR5A1 (nuclear receptor subfamily 5 group A member 1)
- NR3C1 (nuclear receptor subfamily 3 group C member 1)
- KAT2B (lysine acetyltransferase 2B)
- RARB (retinoic acid receptor beta)
- DDX17 (DEAD-box helicase 17)
- CARM1 (coactivator associated arginine methyltransferase 1)
- TBP (TATA-box binding protein)
- SMARCE1 (SWI/SNF related BAF chromatin remodeling complex subunit E1)
- STAT6 (signal transducer and activator of transcription 6)
- NR2F6 (nuclear receptor subfamily 2 group F member 6)
- CIITA (class II major histocompatibility complex transactivator)
- RXRA (retinoid X receptor alpha)
- CDKN1A (cyclin dependent kinase inhibitor 1A)
- NFKB1 (nuclear factor kappa B subunit 1)
- GTF2B (general transcription factor IIB)
- EP300 (EP300 lysine acetyltransferase)
- RXRB (retinoid X receptor beta)
- BCL3 (BCL3 transcription coactivator)
- DDX5 (DEAD-box helicase 5)
- COPS5 (COP9 signalosome subunit 5)
- SRF (serum response factor)
- PRMT1 (protein arginine methyltransferase 1)
- CCND1 (cyclin D1)
- FOXA2 (forkhead box A2)
- PPARA (peroxisome proliferator activated receptor alpha)
- RORB (RAR related orphan receptor B)
- NR1I3 (nuclear receptor subfamily 1 group I member 3)
- NR1H4 (nuclear receptor subfamily 1 group H member 4)
- VDR (vitamin D receptor)
- ARNT (aryl hydrocarbon receptor nuclear translocator)
- NR2F1 (nuclear receptor subfamily 2 group F member 1)
- RARG (retinoic acid receptor gamma)
- FOS (Fos proto-oncogene, AP-1 transcription factor subunit)
- ESRRA (estrogen related receptor alpha)
- PRMT2 (protein arginine methyltransferase 2)
- EPO (erythropoietin)
- ESR2 (estrogen receptor 2)
- CREBBP (CREB binding lysine acetyltransferase)
